Phenotype: presumptive embryonic/larval tracheal system
Species: Drosophila melanogaster
Database: FlyBase phenotype annotations (phenotypic class, or the anatomical structure affected)
Description: The sum of all the structures in the embryo that will develop into the embryonic/larval tracheal system. This corresponds to the tracheal primordia and their component tracheal branch primordia along with primordia of the spiracles.
Identifier: FBbt:00005569
Parent terms: is a presumptive embryonic/larval system
Child terms with annotated genes: tracheal primordium (86); spiracle primordium (16)

Genes whose perturbation gives this phenotype (55):
- apt (apontic): apt<tdf-PΔ3> PMID:12506002
- Atpalpha (Na pump alpha subunit): Atpα<S083508> PMID:12466193; Atpα<DTS1R1> PMID:12930776; Atpα<04694> PMID:12930776; 1 more
- awd (abnormal wing discs): awd<j2A4> PMID:14630942; awd<KRN3> PMID:14630942
- bnl (branchless): bnl<00857> PMID:12034756; bnl<00857> PMID:11731471
- bou (boudin): bou<PG27> PMID:19502482; bou<6Ea-2> PMID:19502482; bou<6Ea-2> PMID:21423573
- bs (blistered): bs<14> PMID:15314239
- btl (breathless): btl<H82Δ3> PMID:11714681; btl<MZ13> PMID:12215541; btl<H82Δ11> PMID:15848387; 5 more
- Chc (Clathrin heavy chain): Chc<1> PMID:17558392
- cold (coiled): cold<f05607> PMID:21423573
- conv (convoluted): conv<R278> PMID:19171940
- cora (coracle): cora<5> PMID:11560899; cora<5> PMID:14681183
- cv-c (crossveinless c): cv-c<7> PMID:16818611
- dmt (dalmatian): dmt<3999> PMID:15848387
- dome (domeless): dome<G0441> PMID:11825879; dome<unspecified> (germline clone) PMID:11696329
- dpy (dumpy): dpy<OVLR> PMID:19171940
- Egfr (Epidermal growth factor receptor): Egfr<f2> PMID:16818611
- fang: fang<586> PMID:15848387
- Fas2 (Fasciclin 2): Fas2<EB112> PMID:16339194; Fas2<EB112> PMID:12466193
- foi (fear-of-intimacy): foi<20.71> PMID:15509557
- form3 (formin 3): form3<Em31> PMID:15385168; form3<unspecified> PMID:15385168
- gloin: gloin<319> PMID:15848387
- grh (grainy head): grh<B37> PMID:1909284
- Gyc76C (Guanylyl cyclase at 76C): Gyc76C<2388> PMID:15848387
- hop (hopscotch): hop<2> PMID:11825879
- Hs2st (Heparan sulfate 2-O-sulfotransferase): Hs2st<d267> PMID:16966419
- Hs6st (Heparan sulfate 6-O-sulfotransferase): Hs6st<d770> PMID:16966419
- Inx2 (Innexin 2): Inx2<G0016> PMID:15047872
- jing (jing): jing<3> PMID:12015288
- kkv (krotzkopf verkehrt): kkv<unspecified> PMID:15747378; kkv<IB22> PMID:15747378
- knk (knickkopf): knk<2> PMID:16339194; knk<1> PMID:16339194
- l(2)46CFn (lethal (2) 46CFn): l(2)46CFn<19-22> PMID:11810242
- l(2)46Cj (lethal (2) 46Cj): l(2)46Cj<20-10> PMID:11810242
- Lac (Lachesin): Lac<2> PMID:14681183; Lac<BG01462> PMID:14681183
- Lam (Lamin): Lam<sz9> PMID:11533666; Lam<04643> PMID:11533666; Lam<sz18> PMID:11533666; 4 more
- mbf1 (multiprotein bridging factor 1): mbf1<2> PMID:12506002
- Mrtf (Myocardin-related transcription factor): Mrtf<ko> PMID:15314239
- Nrx-IV (Neurexin IV): Nrx-IV<4304> PMID:14681183
- pio (piopio): pio<2R-20> PMID:19171940
- pnt (pointed): pnt<Δ88> PMID:15848387
- pyd (polychaetoid): pyd<KG02008> PMID:16782014; pyd<EY04259> PMID:16782014; pyd<KG00264> PMID:16782014; 2 more
- rho (rhomboid): rho<7M43> PMID:16818611
- Rho1 (Rho1): Rho1<72R> PMID:16818611
- rib (ribbon): rib<2> PMID:11731471; rib<1> PMID:11731471; rib<P16> PMID:11731471; 1 more
- rtv (retroactive): rtv<11> PMID:16339194; rtv<11> PMID:19502482
- salm (spalt major): salm<32FP-5> PMID:16818611
- shg (shotgun): shg<g119> PMID:19171940
- shi (shibire): shi<1> (heat sensitive) PMID:17558392; shi<1> (heat sensitive) PMID:14630942
- spi (spitz): spi<2> PMID:16818611
- Stat92E (Signal-transducer and activator of transcription protein at 92E): Stat92E<06346> PMID:11825879
- tgo (tango): tgo<5> PMID:12215541; tgo<3> PMID:15818484
- trh (trachealess): trh<1> PMID:16818611
- ttk (tramtrack): ttk<D2-50> PMID:17881489; ttk<1e11> PMID:17881489
- vari (varicose): vari<38EFa2> PMID:17267446; vari<03953b> PMID:17267446; vari<R979> PMID:17267446; 5 more
- wus (wurst): wus<G0162>; wus<G0162> PMID:17558392
- zip (zipper): zip<1> PMID:16818611

Further genes annotated to more specific terms (57):
- Nrg (Neuroglian)
- vvl (ventral veins lacking)
- crp (cropped)
- dsh (dishevelled)
- Pex1 (Peroxin 1)
- lolal (lola like)
- ct (cut)
- upd3 (unpaired 3)
- RhoGAP93B (Rho GTPase activating protein at 93B)
- Antp::Ubx
- Mkp3 (Mitogen-activated protein kinase phosphatase 3)
- hh (hedgehog)
- trn (tartan)
- kst (karst)
- Gli (Gliotactin)
- fand (fandango)
- nrv2 (nervana 2)
- Sec5 (Secretory 5)
- kni (knirps)
- verm (vermiform)
- sty (sprouty)
- put (punt)
- Moe (Moesin)
- 2L0439
- stac (staccato)
- Rab39 (Rab39)
- Pten (Phosphatase and tensin homolog)
- RhoGEF2 (Rho guanine nucleotide exchange factor 2)
- pck (pickel)
- Cdc42 (Cell division cycle 42)
- sqh (spaghetti squash)
- wg (wingless)
- pll (pelle)
- comm (commissureless)
- mys (myospheroid)
- robo2 (roundabout 2)
- shot (short stop)
- robo1 (roundabout 1)
- Taldo (Transaldolase)
- Ubx (Ultrabithorax)
- tsl (torso-like)
- drn (doctor no)
- dnd (dead end)
- emp (epithelial membrane protein)
- sinu (sinuous)
- tll (tailless)
- Cdk4 (Cyclin-dependent kinase 4)
- noc (no ocelli)
- ems (empty spiracles)
- Rab35 (Rab35)
- elB (elbow B)
- lin (lines)
- sli (slit)
- arm (armadillo)
- caps (capricious)
- mmy (mummy)
- Sec24CD (Secretory 24CD)
